microRNA set: postsynaptic specialization
Species: Homo sapiens
Database: miEAA, miRPathDB GO Cellular component mature

microRNAs (10):
- hsa-miR-3150a-3p
- hsa-miR-331-3p
- hsa-miR-4261
- hsa-miR-448
- hsa-miR-451a
- hsa-miR-487a-3p
- hsa-miR-487b-3p
- hsa-miR-6763-5p
- hsa-miR-7110-3p
- hsa-miR-744-5p
